Organism: Homo sapiens
Source: Harmonizome dataset TISSUES Text-mining Tissue Protein Expression Evidence Scores
Set type: tissue
Association: protein-tissue associations from automated text-mining of biomedical literature
Measurement: association by text-mining

Genes (86):
KRT9, L3MBTL3, CHRM2, ZNF675, USP9X, STX5, HAUS3, LPP, ONECUT3, JDP2, SUPT20H, CFL1, RERE, SPAG1, TCN2, CHRM3, ZNF347, PPP1R17, CFHR1, CKAP5, CHN2, EEF1A1P6, KLHL27, RNASET2, LAP3,
MAN2B1, TPI1, STIP1, HK1, GPLD1, EEF1A1, NCF4, PFN2, LST1, SQLE, ESCO2, OCM2, OCM, RHOA, ACP3, SELENBP1, GADD45G, PDS5B, IDS, APOE, HEXD, MAT1A, TOX, WNT10A, H3-7,
H3-3B, H3-3A, CSN1S1, FDFT1, SUMF2, AGXT, CR2, MBL2, HDAC4, SRPX2, CAT, PPP4C, PPP1CA, FDPS, PGC, ARHGEF1, TEF, LAMP2, GLUL, SOD2, G6PD, PFN4, CTSB, RALA, ALB,
UGP2, PAH, LTF, PFN1, SI, MGAM, GSR, RDH11, SERPINH1, ACKR1, GPI

Gene list: axenic culture
A situation in which only one species is present. Thus an axenic culture is uncontaminated by organisms of other species, an axenic organism does not have commensal organisms in the gut etc. Some organisms have obligate symbionts and cannot be grown axenically. (BRENDA Tissue and Enzyme Source Ontology, BTO_0001091)
